GO term: acidic amino acid transport
Species: Arabidopsis thaliana
Database: Gene Ontology annotations
Description: The directed movement of acidic amino acids, amino acids with a pH below 7, into, out of or within a cell, or between cells, by means of some agent such as a transporter or pore.
Identifier: GO:0015800
Parent terms: is a amino acid transport
Child terms with annotated genes: aspartate transmembrane transport (2); L-glutamate import (9)
Aspect: biological process
Evidence codes: IBA biological aspect of ancestor; IDA direct assay; IEA electronic annotation

Genes annotated directly (4):
- AAP1 (amino acid permease 1): involved in, IBA
- AAP6 (amino acid permease 6): involved in, IBA
- AAP2 (amino acid permease 2): acts upstream of or within, IDA PMID:7608199
- AAP8 (amino acid permease 8): involved in, IBA

Genes annotated directly: involved in, IEA (6):
AT1G67640, AT1G48640, LHT2, AAP4, AT1G61270, LHT1

Further genes annotated to more specific terms (8):
AAT1, AT3G01760, BAT1, CAT5, DIT2.1, DiT2.2, UMAMIT14, UMAMIT44
